Organism: Caenorhabditis elegans
Source: WormBase phenotype annotations

Genes whose perturbation gives this phenotype (100):
- air-1 (Aurora kinase): (RNAi) WBPaper00038381
- arf-5 (ADP-ribosylation factor): (RNAi) WBPaper00038381
- atx-2 (Ataxin-2 homolog;Sm domain-containing protein): (RNAi) WBPaper00038381
- B0250.19 (ncRNA): (RNAi) WBPaper00038381
- bcl-7 (BCL7-like protein): (allele) WBPaper00046304
- bud-31 (Protein BUD31 homolog): (RNAi) WBPaper00038381
- cars-1 (Cysteine--tRNA ligase, cytoplasmic): (RNAi) WBPaper00038381
- ccf-1 (CCR4-NOT transcription complex subunit 7): (RNAi) WBPaper00038381
- cdk-1 (Cyclin-dependent kinase 1): (RNAi) WBPaper00038381
- cgh-1 (ATP-dependent RNA helicase cgh-1): (RNAi) WBPaper00038381
- cki-1 (Cyclin-dependent kinase inhibitor 1): (RNAi) WBPaper00028868
- cmd-1 (Calmodulin;EF-hand domain-containing protein): (RNAi) WBPaper00038381
- cul-4 (Cullin-4): (RNAi) WBPaper00005912
- cyk-3 (Ubiquitin carboxyl-terminal hydrolase cyk-3): (RNAi) WBPaper00038381
- ddb-1 (DNA damage-binding protein 1): (RNAi) WBPaper00028868
- dlc-1 (Dynein light chain 1, cytoplasmic): (RNAi) WBPaper00035192; (RNAi) WBPaper00038381
- ect-2 (Protein ECT2): (RNAi) WBPaper00038381
- ego-1 (RNA-directed RNA polymerase): (allele) WBPaper00004137
- eif-2Bdelta (Translation initiation factor eIF2B subunit delta): (RNAi) WBPaper00038381
- epi-1 (Laminin-like protein epi-1): (RNAi) WBPaper00038381
- etr-1 (RRM domain-containing protein): (RNAi) WBPaper00038381
- exoc-8 (Exocyst component Exo84 C-terminal domain-containing protein;PH domain-containing protein): (RNAi) WBPaper00038381
- exos-9 (Exosome complex component RRP45): (RNAi) WBPaper00038381
- F01G10.9 (aECM cysteine-cradle domain-containing protein): (RNAi) WBPaper00038381
- F29C6.1 (Glutaredoxin domain-containing protein;TCTP domain-containing protein): (RNAi) WBPaper00038381
- F49C12.12 (DUF1648 domain-containing protein;Ribonuclease kappa): (RNAi) WBPaper00038381
- F58B6.11 (uncharacterized protein): (RNAi) WBPaper00038381
- gars-1 (Glycine--tRNA ligase): (RNAi) WBPaper00038381
- gbf-1 (Golgi-specific brefeldin A-resistance guanine nucleotide exchange factor 1 homolog): (RNAi) WBPaper00038381
- ifet-1 (Translational repressor ifet-1): (RNAi) WBPaper00038381
- ints-4 (Integrator complex subunit 4/Protein SIEL C-terminal Ig-like domain-containing protein): (RNAi) WBPaper00038381
- lam-1 (Laminin subunit beta-1): (RNAi) WBPaper00038381
- lars-1 (Leucine--tRNA ligase): (RNAi) WBPaper00038381
- let-502 (Rho-associated protein kinase let-502): (RNAi) WBPaper00038381
- let-60 (Ras protein let-60): (RNAi) WBPaper00038381
- let-805 (Fibronectin type-III domain-containing protein;SHOCT domain-containing protein): (RNAi) WBPaper00038381
- lin-65 (ML domain-containing protein;RING-type domain-containing protein;uncharacterized protein): (allele) WBPaper00050412
- lpd-7 (Pescadillo homolog): (RNAi) WBPaper00038381
- mcm-6 (DNA replication licensing factor mcm-6): (RNAi) WBPaper00038381
- mdt-15 (Mediator of RNA polymerase II transcription subunit 15): (RNAi) WBPaper00038381
- met-2 (Histone-lysine N-methyltransferase met-2): (allele) WBPaper00050412
- mrg-1 (Mortality factor related protein 1): (RNAi) WBPaper00028985
- mrps-10 (Small ribosomal subunit protein uS10m): (RNAi) WBPaper00038381
- nhr-23 (Nuclear hormone receptor family member nhr-23): (RNAi) WBPaper00038381
- npp-10 (Nuclear pore complex protein Nup98): (RNAi) WBPaper00038381
- npp-7 (RanBP2-type domain-containing protein): (RNAi) WBPaper00038381
- orai-1 (Protein orai): (RNAi) WBPaper00038381
- pas-6 (Proteasome subunit alpha type-1): (RNAi) WBPaper00038381
- pbs-3 (Proteasome subunit beta type-3): (RNAi) WBPaper00038381
- pbs-5 (Proteasome subunit pbs-5): (RNAi) WBPaper00038381
- pcn-1 (Proliferating cell nuclear antigen): (RNAi) WBPaper00038381
- perm-3 (ER membrane protein complex subunit 4): (RNAi) WBPaper00038381
- pes-8 (Patterned Expression Site): (RNAi) WBPaper00038381
- plc-1 (1-phosphatidylinositol 4,5-bisphosphate phosphodiesterase epsilon-1;Phosphoinositide phospholipase C): (RNAi) WBPaper00038381
- prp-4 (Pre-mRNA processing factor 4 (PRP4)-like domain-containing protein): (RNAi) WBPaper00038381
- prp-8 (Pre-mRNA-splicing factor 8 homolog): (RNAi) WBPaper00038381
- puf-11 (PUM-HD domain-containing protein): (RNAi) WBPaper00038381
- puf-3 (PUM-HD domain-containing protein): (RNAi) WBPaper00038381
- pygo-1 (BZIP domain-containing protein;SH3 domain-containing protein): (RNAi) WBPaper00038381
- rab-1 (RAB family): (RNAi) WBPaper00038381
- ran-1 (GTP-binding nuclear protein ran-1): (RNAi) WBPaper00038381
- rars-1 (putative arginine--tRNA ligase, cytoplasmic): (RNAi) WBPaper00038381
- rbx-1 (RING-box protein 1): (RNAi) WBPaper00006218
- riok-1 (Serine/threonine-protein kinase RIO1): (RNAi) WBPaper00046459
- rnp-4 (RNA-binding protein rnp-4): (RNAi) WBPaper00038381
- rnr-1 (Ribonucleoside-diphosphate reductase large subunit): (RNAi) WBPaper00038381
- rnr-2 (Ribonucleoside-diphosphate reductase small chain): (RNAi) WBPaper00038381
- rpl-11.1 (Large ribosomal subunit protein uL5A): (RNAi) WBPaper00038381
- rpl-14 (Large ribosomal subunit protein eL14): (RNAi) WBPaper00038381
- rpl-18 (Large ribosomal subunit protein eL18): (RNAi) WBPaper00038381
- rpl-23 (Large ribosomal subunit protein uL14): (RNAi) WBPaper00038381
- rpl-35 (Large ribosomal subunit protein uL29): (RNAi) WBPaper00038381
- rpl-36A (Large ribosomal subunit protein eL42): (RNAi) WBPaper00038381
- rpl-7 (Large ribosomal subunit protein uL30): (RNAi) WBPaper00038381
- rpl-8 (Large ribosomal subunit protein uL2): (RNAi) WBPaper00038381
- rpl-9 (Large ribosomal subunit protein uL6): (RNAi) WBPaper00038381
- rpn-1 (26S proteasome non-ATPase regulatory subunit 2): (RNAi) WBPaper00038381
- rpn-2 (26S proteasome non-ATPase regulatory subunit 1): (RNAi) WBPaper00038381
- rpn-3 (26S proteasome non-ATPase regulatory subunit 3): (RNAi) WBPaper00038381
- rpt-1 (26S proteasome regulatory subunit 7): (RNAi) WBPaper00038381
- rpt-5 (26S protease regulatory subunit 6A): (RNAi) WBPaper00038381
- rrsr-1 (Ribosome biogenesis regulatory protein homolog): (RNAi) WBPaper00038381
- rsr-2 (SRRM2 protein homolog rsr-2): (RNAi) WBPaper00005023
- sec-12 (WD_REPEATS_REGION domain-containing protein): (RNAi) WBPaper00038381
- sec-16A.1 (Protein transport protein sec-16A.1): (RNAi) WBPaper00038381
- sftb-1 (Splicing factor 3B subunit 1 domain-containing protein): (RNAi) WBPaper00038381
- snfc-5 (SWI/SNF Subunit INI1 DNA binding domain-containing protein): (RNAi) WBPaper00038381
- snr-1 (Small nuclear ribonucleoprotein Sm D3): (RNAi) WBPaper00038381
- spcs-3 (Signal peptidase complex subunit 3): (RNAi) WBPaper00038381
- sup-40: (allele) WB:WBVar00088482
- syx-4 (Putative syntaxin-4): (RNAi) WBPaper00038381
- tads-1 (Replication termination factor 2): (RNAi) WBPaper00038381
- tag-307 (ApaG domain-containing protein): (RNAi) WBPaper00038381
- teg-4 (Splicing factor 3B subunit 3): (RNAi) WBPaper00038381
- vha-1 (V-type proton ATPase 16 kDa proteolipid subunit c 1): (RNAi) WBPaper00038381
- vha-10 (putative V-type proton ATPase subunit G): (RNAi) WBPaper00038381
- vha-2 (V-type proton ATPase 16 kDa proteolipid subunit c 3): (RNAi) WBPaper00038381
- vha-9 (putative V-type proton ATPase subunit F): (RNAi) WBPaper00038381
- wee-1.3 (Membrane-associated tyrosine- and threonine-specific cdc2-inhibitory kinase wee-1.3): (RNAi) WBPaper00038381
- Y54F10AR.1 (Phosphatidylinositol transfer protein N-terminal domain-containing protein): (RNAi) WBPaper00038381

Phenotype: nuclei enlarged
Nuclei of specific cells are larger compared to control animals.
Identifier: WBPhenotype:0001567
Synonyms: nuclear size increased
Parent terms: is a nuclear size abnormal
